Organism: Mus musculus
Source: Enrichr library TargetScan microRNA 2017
Set type: predicted targets of a microRNA
Resource: http://www.targetscan.org/

Genes (1352):
1700024G13Rik A1cf Aacs Aak1 Aasdhppt Abca2 Abcc4 Dcc Abcf2 Abcg8 Abi1 Abi2 Abi3 Ablim3 Acacb Acad11 Acadvl Acer3 Ccr9 Acox1 Acsl6 Acss2 Actl6b Acvr1b Adam22
Adamdec1 Adamts15 Adamts5 Adamts6 Adamts9 Adamtsl1 Adcy5 Adcy6 Adcy7 Adgra1 Adgrf2 Adgrl3 Adig Adtrp Aebp1 Afap1l1 Aff2 Aff3 Agap2 Aif1l AKR1C2 Akt3 Alcam Aldh18a1 Aldh1a3
Aldh5a1 Aldob Alox12 Alpl Als2cl Alx4 Amot Amotl2 Ankib1 Ankrd23 Ankrd33b Anks1 Ano6 Anxa6 Ap3m1 APCDD1L Aqp1 Aqp2 Aqp7 Arb2a Arfgap2 Arfgef2 Arhgap28 Arhgap42 Arhgap6
Arhgef10l Arhgef12 Arhgef17 Arhgef18 Arih2 Arl1 Arl13a Arl13b Arl8b Armc6 ARPC4-TTLL3 Arpp19 Arrb1 Arrdc4 Asb1 Asb13 Ascc1 Ascc3 Ascl1 Asph Asphd2 Asxl2 Atf3 Atg13 Atp2a2
Atp2b1 Atp2b3 Atp2c1 Atp5mc3 Atp6ap1 Atp6v1b2 Atp6v1c1 Atp8b1 Atrn Atxn1 Atxn10 Atxn1l Atxn7l1 AU040320 Auh Avil B3galnt2 B3galt1 Bach2 Baz2a Bcl2l1 Bcl2l15 Bcl9l Bend4 Bend6
Bicd2 Bin3 Bloc1s5 Bltp1 Bmal1 Bmp8a Bmp8b Bmpr1a Bms1 Bmx Brf1 Brinp2 Brms1l Brwd3 Btaf1 Btbd7 Btg2 Btrc C10ORF10 C10ORF90 C11ORF24 C11ORF54 C11ORF98 C12ORF54 C17ORF102
C19ORF66 C1galt1 C1ORF198 C1ORF216 C1ORF226 C1qtnf2 C21ORF91 C2ORF54 C2ORF71 C3ORF52 C3ORF58 C5ORF24 C7ORF49 C9ORF139 C9ORF16 C9ORF3 C9ORF40 C9ORF47 Cacfd1 Cacna2d1 Cacnb1 Cacnb4 Cacng4 Cadm2 Calb1
Calb2 Cald1 Camk2d Camkv Capn3 Caprin1 Capza2 Carhsp1 Carns1 Casd1 Cask Caskin2 Casp2 Cavin1 Cbfa2t2 Cbx5 Cbx6 Ccdc149 CCDC169-SOHLH2 Ccdc198 Ccdc33 Ccdc68 Ccdc71l Ccdc97 Cchcr1
Ccnb1 Ccnf Ccnt2 Ccnyl1 Ccser1 Cct6a Cd244a Cd28 Cd44 Cd5 Cd80 Cd93 Cd99l2 Cdadc1 Cdan1 Cdc14a Cdca5 Cdh13 Cdip1 Cdk12 Cdk18 Cdk2 Cdk2ap1 Cdk6 Cdkn1a
Cdkn2aip Cdx1 Cdyl2 Cecr2 Celf5 Cemip Cenpk Cep128 Cep350 Cers6 CES3 Cfap57 Cfap69 Chd5 Chd9 Chlsn Chmp4b Chrna4 Chst4 Cipc Ckap2l Cldn12 Cldn18 Cldn19 Cldn22
Clec16a Clec3a Clic5 Clk2 Clmn Clstn2 Cmtr2 Cnih3 Cnnm1 Cnot6 Cnot7 Cnr1 Cntn4 Cntnap2 Coa4 Coasy Col11a1 Col4a2 Commd9 Coq8b Cox10 Cox15 Cpa6 Cpne9 Creb1
Crebrf Crtc1 Crtc3 Csmd2 Csnk2a1 Cstf2t Ctse Cul3 Cul5 Cux1 Cxadr CXORF36 Cyb5r3 Cyfip1 Cyfip2 Cygb CYP2B6 Cyp2s1 Cys1 D630045J12Rik Daam2 Dcaf10 DCAF16 Dcbld2 Dclre1c
Dcp1a Dctn5 Dcun1d1 Dcun1d4 Dcun1d5 Ddah1 Ddi1 DDTL Ddx31 Ddx46 Ddx6 Dele1 Dennd1b Dennd5b Dennd6a Dgke Dgkg Dgkq Dhx33 Diaph2 Dido1 Dio2 Dip2b Dip2c Dis3l2
Disc1 Dlc1 Dlg2 Dmrta1 Dnaja3 Dnajc25 Dnajc27 Dnajc5 Dnajc8 Dnm3 Dolpp1 Dsg3 Dsg4 Dst Dtd1 Dtna Dtx1 Duox2 Dusp10 Dusp3 Dusp7 Dzip1 Dzip1l E2f2 Ecel1
Echdc3 Eda Eda2r Edc3 Edem3 Edn1 Eea1 Eeig2 Efcab14 Efhc1 Efnb1 Efnb2 Efr3a Egr3 Eif4g2 Elane Elavl1 Elmo1 Elmod2 Elob Elovl2 Elp3 Eml1 Enah Endod1
Engase Enpp4 Entpd1 Eny2 Epas1 Epb41l5 Epha6 Epha8 Epop Drc3 Epx Erich1 Erich3 Erlin2 Esrp1 Etnk1 Evi5 Exd2 Exo1 Exoc4 Exph5 F5 Fam110b Fam114a1 Fam124a
Fam131b Fam13a Fam168b Fam169a Fam180a Fam20a Fam221a Fam241b Fam43b Fbln7 Fbxl19 Fbxl20 Fbxl7 Fbxo32 Fbxo4 Fbxo48 Fermt2 Fgd4 Fgf17 Fgf23 Fignl2 Fis1 Fkbp15 Fkbp9 Fkrp
Flrt2 Flt1 Fmn1 Fmr1 Fn1 Fnbp1 Fnbp1l Foxf2 Foxm1 Foxo1 Foxp2 Foxp4 Foxr2 Frem1 Frmd4a Frmd4b Frs2 Fsd1 Fstl4 Fut8 Fut9 Fzd10 Gabarapl1 Gabra3 Gabra4
Gan Gas7 Gask1b Gch1 Gclm Gdap1l1 Gdf6 Gdpd5 Gfra1 Gid4 Gja5 Gk Gk5 Glis2 Gls Glud1 Gmnc Gnao1 Gnb4 Gng3 Gng4 Golga3 Golga7b Golph3 Gosr2
Gp1ba Gpam Gpatch3 Gpd1 Gpr107 Gpr12 Gpr137c Gpr158 Gpr39 Gprc5a Gprc5b Gramd1c Gramd2a Gramd4 Greb1 Grhl3 Gria4 Grik3 Grin3a Grip1 Grip2 Grm2 Grm4 Grpel1 Grpel2
Grpr Gsg1 Gspt1 Gstm5 Gtf2e1 Gtf2f2 Gtpbp1 Gtpbp10 H1f0 H3f3b Hacd3 Hacl2 Hadha Has3 Hbegf Hcar2 HCAR3 Hcn1 Hcn4 Hdac11 Hdac8 Hdac9 Hddc2 Hdgf Hdx
Heg1 Hemk1 Henmt1 Hhat Hic2 Hk1 Hk2 Hlcs Hmga2 Hmgxb4 Hmox1 Homer2 Homez Hoxd8 Hs3st4 Hs6st2 Hsd17b4 Hsf2bp Hspa5 Hspb2 Htr1d Htr2c Htr4 Htr5a Huwe1
Hycc2 Ifit2 Ifna14 Ifne Igdcc3 Igf1r Igf2bp1 Igsf9b Ikzf2 Il18bp Il1rap Il1rn Il22ra1 Il22ra2 Il23a Ildr2 Impa2 Ing5 Inka2 Insl5 Insm2 Insr Ints7 Iqce Isca2
Ist1 Itch Itga6 Itgax Itgb8 Itih5 Itih6 Itpripl2 Itsn1 Jph2 Jph3 Kank1 Kank2 Kat2b Kcmf1 Kcna6 Kcnc1 Kcne3 Kcnip2 Kcnip3 Kcnj1 Kcnj10 Kcnj11 Kcnj14 Kcnk10
Kcnk15 Kcnn3 Kcnq3 Kcns1 Kctd15 Kctd6 Kdm3a Kdr KIAA1211 KIAA1324 Kif13a Kif17 Kif21a Kif3b Kif5b Kitl Kl Klc2 Klf13 Klf8 Klhdc1 Klhdc8a Klhdc8b Klhl15 Klhl29
Klhl42 Klk10 Klkb1 Klrg1 Kndc1 Kpna6 Krit1 L2hgdh Lacc1 Lax1 Lca5 Lce1m Lck Lepr Lgals8 Lgalsl Lgi2 Lhfpl3 Lhx4 Lig3 Limd1 Lin28b Lingo1 Lingo2 Lipe
Lmtk2 Lpcat2 Lpgat1 Lrch4 Lrp11 Lrpap1 Lrrc20 Lrrc27 Lrrc46 Lrrc8b Lrrc8c Lrrtm3 Lsamp Lsm12 Luzp1 Lynx1 Lypd6 Lzts1 Lzts3 Macf1 Maf1 Mafk Mageb2 Maml1 Man1a
Man1a2 Man1b1 Maoa Map1a Map1b Map2k4 Map2k7 Map3k1 Map3k13 Map7 Mapk1 Mapk10 Mapk1ip1l Mapkapk3 Mapkbp1 Marchf1 Marchf9 Marcks Masp1 Max Mbnl1 Mcc Mccc2 Mcm9 Mcts1
Mcu Med13 Med23 Med27 Megf10 Megf9 Mettl8 Mex3b Mfap2 Mfap3 Mfn2 MFSD4B Mia3 Micall1 Mid1ip1 Mid2 Midn Mief1 Miip Mindy2 Mitf Mkln1 Mkrn1 Mllt11 Mmp14
Mmp24 Mmrn1 Mob1b Mob3c Mog Morf4l1 Mpc2 Mpig6b Mpp2 Mpped2 Mre11a Mro Mroh9 Mrpl30 Mrpl49 Msantd3 Msrb1 Mtch2 Mthfs Mtmr12 Mtus1 Muc6 Mus81 Mxd3 Mxd4
Myadml2 Myd88 Myef2 Mylk4 Myo3b Myo6 Myocd Myorg Myoz2 Mypn Naa15 Naa38 Naa40 Nadk2 Nanos1 Nat14 Ncam1 Ncaph2 Nccrp1 Ncoa3 Ndfip2 Ndst1 Nebl Necab3 Nedd4
Nek7 Nemp2 Neurod4 Nf2 Nfasc Nfat5 Nfatc1 Nfatc3 Nfia Nfib Ngef Nhs Nin Nlgn3 Nlrc3 Nme4 Nme9 Nmt1 Nolc1 Nos1ap Nostrin Npm1 Cnp Nqo1 Nr2c2
Tec Nrarp Nrg1 Nrg2 Nrip3 Nrxn3 Nsd1 Nsd2 Nt5dc3 Ntn1 Ntrk2 Nucb1 Nucks1 Nudt12 Nudt16 Nudt4 Nudt8 Nup188 Nxpe3 Nxph1 Olfm3 Olig1 Olr1 Onecut2 Opcml
Oprl1 Orc4 Osbpl2 Osbpl3 Osbpl8 Osr1 Otud6b Oxct1 P2rx1 P3h3 P4hb Padi3 Pafah1b2 Pak6 Pank1 Paqr5 Pard3 Parp8 Parvg Patl1 Paxbp1 PBOV1 Pcdh11x PCDH11Y Pcdh17
Pcdhga11 Pcgf5 Pcsk5 Pdcl Pde2a Pde4a Pde4d Pde4dip Pde7b Pdia6 Pdk3 Pdlim3 Pds5b Peg10 Per1 Perp Pex10 Pex12 Pex16 Pex19 Pex5 Pex5l Pfkfb4 Pgr Phactr2
Phyh Phyhipl Pi15 Pif1 Pik3ap1 Pitpnm3 Pla2g15 Plcb3 Plcb4 Plcg1 Plekha5 Plekhf1 Plekhh1 Plekhh2 Plekhm3 Plp1 Plxna2 Plxna4 Pmepa1 Pmfbp1 Pogk Polr3b Polrmt Pomt2 Pou2f1
Pou2f2 Ppargc1b Ppip5k1 Ppm1a Ppm1d Ppm1e Ppp1r3c Ppp2r5c Ppp3r1 Prkaa1 Prkacb Prkag2 Prkca Prlhr Prnd Prrc2b Prrg1 Prrg2 Prrg4 Cap1 Prune1 Psd3 Psip1 Pskh1 Psme3ip1
Psrc1 Ptdss1 Ptger3 Ptgr3 Pth2r Pthlh Ptp4a2 Ptpn14 Ptprd Ptprr Ptprt Pus7l Qki Rab11fip2 Rab27b Rab2a Rab39b Rab3b Rab3d Rab5a Rab9b Rabgap1 Rabif Rad51d Ranbp10
Rapgef2 Rapgef5 Rapgef6 Rarres1 Rasa1 Rasl10b Rassf1 Rassf2 Rassf5 Raver1 Rbm10 RBM23 Rbm46 Rc3h1 Rcan2 Rcor3 Rdh5 Reep2 Reep5 Reep6 Reg4 Reps2 Rer1 Rgs6 Rhpn2
Ric8b Rims4 Ripk1 Rnase1 Rnase11 Rnf114 Rnf169 Rnf220 Rnf224 Rnf5 Rnf6 Robo2 Rph3a Rpp25l Rpp30 Rps6ka3 Rps6kl1 Rsl24d1 Runx1t1 Rxrb Ryr2 Samd10 Samd12 Samd9l Sars2
Satb2 Scaf8 Scai Scd1 Scfd2 Scgn Scml1 Scn11a Scn3a Scn4b Scrt1 Scube1 Sdc1 Sdc3 Sdf4 Sdhaf3 Sdk2 Sec14l2 Sec23ip Sec24a Sec31b Selenoi Selenop Sema3a Sema3c
Sema4d Sema6d Senp6 Septin5 SERPINA1 Serpinb9 Sertad3 Sestd1 Sfmbt2 Sfrp1 Sgo1 Sgsh Sh2d5 Sh3bp2 Sh3bp5 Sh3bp5l Sh3kbp1 Sh3rf3 Shc3 Shisa7 Shisal1 Shroom2 Shroom4 Siah3 Sik1
Sik3 Sipa1l2 Sirt3 Skil Slamf6 Slc12a8 Slc15a2 Slc16a1 Slc17a8 Slc1a4 Slc20a1 Slc22a15 Slc23a1 Gda Slc25a23 Slc25a53 Slc29a3 Slc29a4 Slc2a13 Slc30a5 Slc30a8 Slc35a1 Slc35a5 Slc35c1 Slc35d1
Slc35f1 Slc39a8 Slc41a1 Slc46a1 Slc5a3 Slc6a1 Slc6a19 Slc6a6 Slc7a11 Slc7a14 Slc7a1 Slc9a1 Slc9a2 Slco3a1 Smad2 Smad4 Smad5 Smarca4 Smarcc2 Smc1a Smc2 Smcr8 Smg1 Smim7 Smoc2
Smurf1 Snip1 Snph Snrnp48 Sntb2 Snx1 Snx24 Snx30 Snx6 Socs2 Sohlh2 Sorcs1 Sox10 Sox6 Sp6 Spaca4 Spaca9 Spast Spata4 Spata6 Specc1l Spef2 Spire2 Spock1 Spopl
Spred2 Spry4 Spryd3 Spryd7 Srgap3 Srp19 Srrm4 Srsf11 Srsf6 Ss18 Ssh2 Sspn ST20-MTHFS St7l St8sia1 St8sia2 Stard13 Stau2 Stk35 Stk39 Stmn2 Stn1 Strn Stum Stx3
Stxbp4 Suclg2 Sulf1 Surf4 Susd6 Sycn Syngap1 Sys1 Syt1 Syt12 Syt2 Syt7 Tacc3 Tacr1 Taf12 Taf5l Tanc2 Tapt1 Tbc1d13 Tbc1d15 Tbc1d20 Tbc1d24 Tbc1d25 Tbc1d5 Tbc1d7
Tbc1d8b Tbc1d9b Tbcel Tbl2 Tbp Tcaf1 Tcaim Tcerg1 Tcf7l2 Tctn2 Tdrkh Teddm1a Tek Tenm1 Tex2 Tfec Tgfa Tgfb2 Themis Thoc2 Thsd4 Thy1 Ticrr Timm10b Tk2
Tll2 Tln2 Tmc1 Tmed10 Tmed7 Tmem130 Tmem132c Tmem135 Tmem154 Tmem164 Tmem168 Tmem184a Tmem214 Tmem230 Tmem35b Tmem50a Tmem74 Tmem86a Tmem86b Tmpo Tmprss13 Tnfaip2 Tnfaip3 Tnfsf8 Tnks
Tnrc6b Lcp1 Tpd52 Tpd52l2 Tpm2 Tpmt Tpp2 Tram2 Trarg1 Trdn Trhde Trim2 Trip13 Trmt5 Trmt6 Tsga10 Tspan11 Tspan33 Tspo Tspyl5 Ttbk1 Ttk Ttll3 Tuft1 Txlna
Txlng Tyro3 Ube2e3 Ube2h Ube2l3 Ube2q1 Ube3d Ubiad1 Ubl3 Ubox5 Ubqln2 Ubxn2b Ubxn8 Uhrf1 Ulk2 Unc13a Unc13b Unc13c Unc5c Unc5d Unkl Uqcr10 Usf3 Ush1g Ush2a
Usp11 Usp12 Usp19 Usp3 Usp31 Usp46 Usp51 Ust Vangl1 Vapb Vcan Vdr Vegfb Vgll3 Vmac Vps13b Vps13c Vps13d Vps26a Vps36 Vwa1 Vwa3a Wars2 Wasl Wdr62
Wdr73 WFDC10A WFDC10B Wfikkn2 Wipf1 Wipi2 Xk Xpo4 Xpo7 Xxylt1 Xylt1 Yaf2 Ybx1 Yeats4 Ypel1 Ypel2 Yrdc Ythdf3 Zbtb26 Zbtb3 Zbtb33 Zbtb44 Zc3h6 Zcchc3 Zcchc4
Zdhhc21 Zdhhc3 Zfhx2 Zfp106 Zfp148 Zfp185 Zfp263 Zfp277 Zfp322a Zfp365 Zfp36l1 Zfp598 Zfp641 Zfp652 Zfp740 Zik1 Zim2 Zim3 Zkscan2 Zmym4 ZNF236 ZNF362 ZNF793 Znhit3 Znrf1
Zscan12 Zswim5

Gene set: mmu-miR-1193-5p
